Factor: ADNP (activity dependent neuroprotector homeobox)
Species: Homo sapiens
Database: GTRD 20.06
Method: at least one ChIP-seq meta-cluster of the factor in the promoter, -1000 to +100 bp from the transcription start site

Bound genes (748):
AP001189.5 LCP2 GDPD5 NKPD1 COMMD5P1 PIGBOS1 GTF2E2 FBXO27 LDLRAD2 GSTA4 CNN1 SPC24 CYB5D2 GRIP2 FCGRT RPL22P19 AC006116.6 TESC CTSB TIMM9 ISCA1 SNRPC GIT1 UBFD1 MIDN
AC005944.1 SYNPO2L METTL14-DT SETD1A LLGL2 RNU6-1237P ENSG00000256950 ENAM AC080013.5 AC026401.2 MIR548AW SPPL2C DRG2 ENSG00000254979 CLU COQ6 FEM1A CUTC MAPT PLEKHG2 DMAC2 ASAP3 FHIP1B SERHL NBEAL1
RAVER1 CATIP-AS1 ALDH8A1 PRKCD ADRM1 BCL9L ANAPC15 OAS3 NDUFA3 UBR5 ADCY7 RNU1-16P SHFL OAT COQ3 AC008875.1 SLCO2B1 ATP8A2 ENSG00000271784 PKN1 RAC1 EHD2 PHF19 ENSG00000204894 PISRT1
PCCB ISG20 CCT4 TOX2 RERE NFIC MYOM3 AC087289.1 JAML TMEM98 ZNF346 ICMT-DT ENSG00000255517 PAM16 ACOX2 KTN1 GSDME PTPRA TUFM UNC13A ENSG00000276304 CIITA CD151 AC073896.4 FXN
ITGA3 SAE1 GABPB2 RPS29 LOC105378044 PRUNE1 RNU6-558P GAMT LOC124900311 CD276 ENSG00000259418 TCEA1 CERS5 SMARCC2 EARS2 LOC100128674 CDK5RAP2 FGF17 AC016405.1 RASSF5 BRAT1 PI4K2A BCL3 LINC02777 POFUT1
RPS14 DAZAP1 AQP1 SRPK1 MINDY1 SMPD4 RNU4-2 TMC6 VAV1 ENSG00000246095 STK17B METTL14 ADGRB2 ITGB4 RITA1 PHTF2 DNASE2 DAGLB VARS2 PIK3R2 PHLDA2 LILRB4 SWSAP1 AC074389.3 ELN-AS1
ENSG00000269680 AKR7A2 CC2D1A ENSG00000204055 CSMD1 TSC1 LINC01398 SHANK1 UNC93B1 ENSG00000234062 RALB LOC105376654 ARHGAP45 HK1 ENSG00000242756 ZSWIM4 PRRT3 NDUFAB1 C19orf25 RNU6-339P COASY FLVCR1 KPNB1 NSMCE1-DT COL27A1
CARHSP1 MCM7 AL160408.5 SNPH ADCY6 MACF1 TMEM132D-AS1 SRXN1 AC011473.2 LDLRAP1 LRRC51 SCARB1 CSF3R SLC30A6 ACTN4 AARS2 ICMT MEGF9 AC133919.1 AC018731.1 NATD1 CMBL AC097358.2 B4GALT4 EMID1
SLC29A3 ANG KSR1 CCDC22 AXL FLCN SUPT4H1 LGALS4 MFSD6 AP001453.2 Y_RNA ASS1 STX1A MIR1205 TPK1 LINC02193 GTF3C1 LINC00240 PIGU HACL2 AC092567.1 RAB2A LGALS1 VPS37D APBA3
STAG2 AC110769.1 LINC02356 URAHP PIK3AP1 ENSG00000230216 SMAD3 SLC25A20 UTP25 VEPH1 CTDSP1 CEACAM19 CATSPER1 B2M RWDD2B KRT4 RPL21P29 LINC02652 POLD1 TRMT2A MARF1 ATP6V0A2 NUCKS1 RPL37A AC116366.1
MATN1-AS1 GADD45GIP1 GEMIN6 AL136985.2 RNU2-72P LASP1 ENSG00000267764 CHMP6 MIR8063 TMEM91 FLII MIR145 ATP5F1D AC016907.2 MRPS15 SLC25A23 NECAB2 AC021683.1 EAPP SLC38A10 AL118522.1 PAOX PSMB2 CERS2 TYROBP
MIR3681HG POLR2F-AS1 MRPL53P1 MAPRE1 CHRD WSCD2 ZNF638 CCR10 C1QTNF6 GPSM2 PHYH ADGRE1 HAUS7 ENSG00000259709 C1orf167 SDHAP4 ENSG00000279423 NBEAL2 LINC01969 GPR17 ANAPC5 AC019254.2 KMT5A GPR108 MYO1H
TRABD SLC29A2 MTURN CPT1C GTPBP3 ABHD16A HNRNPM ABCB9 ENSG00000267179 LINC02395 AC002310.4 BPIFB5P AC022784.2 GATA1 ZZEF1 CDH5 CASTOR1 ARPC4 FBN3 KANSL3 PUS7L MPO PROSER2 AC016586.1 ENSG00000236146
RHBDF2 NIPA2 GFI1B AL359962.1 TENT2 KCTD21 EVA1B RNASE11 ENSG00000230212 RABGGTA NOVA2 IL33R AL358790.1 IL21R TMEM214 NAV2 ZFP69 PLLP PRKACA ENSG00000256681 AL022315.1 ENSG00000275785 AC005546.1 ELK3 CDC42BPG
TAF7 CCR5 GPR160 CCDC61 ALDH3B1 SRCIN1 NIFKP9 CYRIB LAPTM5 PLAUR DDX54 TLE2 VSTM2L SYT3 GRSF1 CORO7 ENSG00000250222 AC018638.7 GCKR ATP6V0E2 HLA-E LINC02953 ENSG00000205464 SLC25A24 TMEM119
USP35 DNAI4 NMUR1 CLLU1-AS1 MARK4 TRAPPC14 FCHO1 ZC3H14 MIR6089 CCDC117 HPS6 HEATR3 AC022098.4 CFAP107 ST6GALNAC6 ECHDC2 APOC1 ENSG00000259060 BTN3A1 PLA2G4E CCDC43 MLLT1 MIR6860 ZNF24 PNN
ENSG00000270405 WDR82 LINC01446 MYO15B MIR3945HG SIPA1L3 ENSG00000244361 CFAP57 ZBED8L EHBP1L1 ZBTB35 CCNT1 AC093281.1 ARAF ZNF175 ST6GALNAC6-1 EPHB2 ENSG00000228044 GTF2E1 KLHL41 MYO18B TNS4 ADAMTS14 FAABTP PYGM
USB1 KCNK5 VPS72 LRBA GRAP2 CACTIN F2 NOSIP NEK6 INTS6-AS1 CIBAR2 TRMT1 MFSD12 PRMT1 MGAT1 MCOLN1 ARPC4-TTLL3 ENSG00000279713 SARDH NGEF C8orf76 ENSG00000233643 PADI4 NFE2 QDPR
ACTL8 DOK4 ADA PNKP GSN AC111170.2 ENSG00000279300 GAS2L1P2 ASTILCS AP3B1 AKT2 ENSG00000230882 MRC2 TXNRD1 MIR4656 SELPLG RNF216P1 ZNF524 PDLIM7 PEX14 RNF14 SLC22A8 PSMB6 LINC01012 LINC02971
SMASR PTK2B CACNG5 AC117383.1 MACROD1 ENSG00000268173 HPN SEMA7A ATP1A1-AS1 CHRNA2 AL158152.2 CCDC162P DNM2 ENSG00000148362 ZGLP1 ELOF1 ZNF839 PRSS16 NAA20 HMCN2 AP4M1 ENSG00000230138 BICRAL SCNN1D CRYBB1
PLBD2 AC084864.1 CTDSPL2 LINC01503 SUPV3L1 CNGB1 CCDC120 ZNF184 ENSG00000230124 RPL36 RN7SL449P SHD FRRS1 RPS24 PCSK4 RANBP1 NR6A1 AC020743.3 SNX29 TKT PGPEP1 EML2 EIF5A SYCP2L HKDC1
XKR8 COL15A1 ARHGEF1 SEZ6 LINC02763 ENSG00000227482 RPL6 TIPARP GTF2H4 ID1 LOXL4 WDR43 ENSG00000235685 ZNF207 SNUPN AAAS SMYD3 AC007216.2 NCAPH CEP164 PHLDB1 ZFP36L1 ENSG00000230182 MAPKAPK5 ENSG00000224460
CIROZ MADCAM1 LINC02396 NEBL RPS18P1 ZBTB38 KDSR CORO1C PSMD9 RBM47 AL449266.1 RANBP9 CTSS LOC124900421 SUOX AC092068.1 CSH1 ZNF764 RN7SKP91 FKBP1A MYO15A ENSG00000254536 PDE4A ENSG00000264187 MFNG
SEMA4B CACNA1A TMEFF1 POLR1B FNDC4 AL512444.1 LSM12 RPS18 CCNB1IP1 UBE2Q2P13 TREX2 PKD2L2 SMARCD2 MRPL54 BZW1 ENSG00000279353 NLRX1 PSMB3 TULP1 CYGB WDR45 NCOR2 HPS4 ALDH1A1 MATK
NUDT21 DPP9 VTRNA1-3 AC018521.7 ZNF227 AC005828.4 ZW10 CHCHD10 ECE1 CRADD COL18A1 HGFAC ENSG00000231471 HTR6 ENSG00000231703 ACTL6A LINC01260 MIR6782 KIAA0586 LOC388282 LOC124900247 ENSG00000267582 RAPGEF1 ENSG00000158169 CDC45
PSME2 CRTAP AC231533.1 SRC UBASH3A KIF2C ZNF3 PDLIM1 LOC105370645 PFAS KLK15 MIR6881 FBLN2 KRT15 H3C9P LINC01567 OGG1 BEGAIN MIR607 IL40 ELANE LPAR2 MIR7850 BRAP ENSG00000259943
TMPRSS6 ENSG00000249406 RASAL1 RILPL2 CYP2AB1P TMEM134 AP003500.1 DPF1 ENSG00000230953 PPID DPP3 MIR4487 SPATA2 MOSPD3 ENSG00000277941 N4BP1 ADCY9 ENSG00000250159 GP9 NDST1 TBC1D10A CDC25B WDR12 ABR SDHAF4
AP001025.1 SYN1 ZNF234 RPL29P34 ENSG00000271343 AP003774.1 HDGFL3 ICAM1 RNASE4 MUL1 TAF1C PHOSPHO1 GAREM2 PELATON DNHD1 NOX1 TMC8 ZMIZ1 ENC1 FBXW9 CLASRP LOC105375070 ZSCAN25 AL133342.1 NCOA7
CLCC1 RAP1GAP ANKRD13C PLA2G12A YIF1B SMPD4P1 CFAP157 CYP4F12 LINC00926 DTD1 ENSG00000273654 ENSG00000279121 GADD45B SORBS1 PAK4 KEAP1 PRKD2 SEPTIN9 CCDC194 TP53I11 DGAT2 GGT1 ADAMTS10 SMU1 ENSG00000256262
RNU6-777P SGSM1 TBX6 CDA RTF1 TOR1A DMPK AP2A2 ENSG00000259899 ALKBH7 NIBAN2 RAB27A LOC124900316 RASGRP2 TARS2 XRCC1 PLPP3 GNG7 SLF2 CNTNAP1 LUCAT1 GNA15-DT STARD9
